# GO0070372 regulation of erk1 and erk2 cascade

Organism: Mus musculus
Source: miEAA, miRWalk GO mature

microRNAs (5):
mmu-miR-17-5p, mmu-miR-340-5p, mmu-miR-541-5p, mmu-miR-758-3p, mmu-miR-7b-5p
